Organism: Homo sapiens
Source: Gene Ontology annotations
Aspect: biological process
Evidence codes: IBA biological aspect of ancestor; IDA direct assay; IEA electronic annotation; IMP mutant phenotype; ISS sequence or structural similarity; NAS non-traceable author statement; TAS traceable author statement

Genes annotated directly (46):
- VAV3 (vav guanine nucleotide exchange factor 3): involved in, IMP PMID:17875758
- IGHG1 (immunoglobulin heavy constant gamma 1 (G1m marker)): involved in, NAS PMID:20176268
- PRKCB (protein kinase C beta): involved in, ISS; IEA
- IGHD (immunoglobulin heavy constant delta): involved in, NAS PMID:20176268
- NCKAP1L (NCK associated protein 1 like): involved in, IMP PMID:17875758
- LCK (LCK proto-oncogene, Src family tyrosine kinase): involved in, IBA
- NFAM1 (NFAT activating protein with ITAM motif 1): involved in, IBA; ISS PMID:15143214
- IGLC1 (immunoglobulin lambda constant 1): involved in, NAS PMID:20176268
- SYK (spleen associated tyrosine kinase): involved in, IMP PMID:15509800; ISS; IBA
- BMX (BMX non-receptor tyrosine kinase): involved in, IBA
- IGHA1 (immunoglobulin heavy constant alpha 1): involved in, NAS PMID:20176268
- BLK (BLK proto-oncogene, Src family tyrosine kinase): involved in, IMP PMID:23555801; IDA PMID:876631
- PLEKHA1 (pleckstrin homology domain containing A1): involved in, IDA PMID:12101241
- IGLC7 (immunoglobulin lambda constant 7): involved in, NAS PMID:20176268
- LAT2 (linker for activation of T cells family member 2): involved in, IDA PMID:12514734; IBA
- BCAR1 (BCAR1 scaffold protein, Cas family member): involved in, IDA PMID:9020138
- IGHG4 (immunoglobulin heavy constant gamma 4 (G4m marker)): involved in, NAS PMID:20176268
- IGHE (immunoglobulin heavy constant epsilon): involved in, NAS PMID:20176268; IDA PMID:8976175
- IGHM (immunoglobulin heavy constant mu): involved in, NAS PMID:20176268
- MS4A1 (membrane spanning 4-domains A1): involved in, IDA PMID:18474602
- PIK3CD (phosphatidylinositol-4,5-bisphosphate 3-kinase catalytic subunit delta): involved in, TAS PMID:20940048
- CD79B (CD79b molecule): involved in, ISS; IBA
- BLNK (B cell linker): involved in, IMP PMID:11606584; IDA PMID:9697839; IBA
- BCL2 (BCL2 apoptosis regulator): involved in, IMP PMID:17875758
- CD38 (CD38 molecule): involved in, IMP PMID:17875758
- ITK (IL2 inducible T cell kinase): involved in, IBA
- PTPRC (protein tyrosine phosphatase receptor type C): involved in, ISS; IEA
- MEF2C (myocyte enhancer factor 2C): involved in, ISS
- NFATC2 (nuclear factor of activated T cells 2): involved in, IMP PMID:17875758
- TEC (tec protein tyrosine kinase): involved in, IDA PMID:10518561; IBA
- PLCG2 (phospholipase C gamma 2): involved in, IMP PMID:11606584; IDA PMID:15509800; TAS PMID:23555801; ISS; 1 more
- CD19 (CD19 molecule): involved in, ISS; IBA
- MNDA (myeloid cell nuclear differentiation antigen): involved in, IMP PMID:17875758
- IGLC6 (immunoglobulin lambda constant 6): involved in, NAS PMID:20176268
- IGHG2 (immunoglobulin heavy constant gamma 2 (G2m marker)): involved in, NAS PMID:20176268
- LIME1 (Lck interacting transmembrane adaptor 1): involved in, IEA; IBA
- RFTN1 (raftlin, lipid raft linker 1): involved in, IMP PMID:12805216
- BTK (Bruton tyrosine kinase): involved in, IDA PMID:15509800; TAS PMID:19290921; IBA
- IGHA2 (immunoglobulin heavy constant alpha 2 (A2m marker)): involved in, NAS PMID:20176268
- IGLC3 (immunoglobulin lambda constant 3 (Kern-Oz+ marker)): involved in, NAS PMID:20176268
- IGHG3 (immunoglobulin heavy constant gamma 3 (G3m marker)): involved in, NAS PMID:20176268
- SH2B2 (SH2B adaptor protein 2): involved in, IDA PMID:9233773; IBA
- CD79A (CD79a molecule): involved in, ISS; IBA
- BANK1 (B cell scaffold protein with ankyrin repeats 1): involved in, TAS PMID:23555801
- CTLA4 (cytotoxic T-lymphocyte associated protein 4): involved in, IMP PMID:17875758; IBA
- IGKC (immunoglobulin kappa constant): involved in, NAS PMID:20176268

Genes annotated directly: involved in, IEA (6):
GRB2, KLHL6, NFKB1, NFKBIA, NFKBIZ, SOS1

Complexes and other annotated entities (54):
- IgA1 - Ig kappa immunoglobulin complex, constant regions: involved in, NAS PMID:20176268
- IgA1 - Ig lambda 1 immunoglobulin complex, constant regions: involved in, NAS PMID:20176268
- IgA1 - Ig lambda 2 immunoglobulin complex, constant regions: involved in, NAS PMID:20176268
- IgA1 - Ig lambda 3 immunoglobulin complex, constant regions: involved in, NAS PMID:20176268
- IgA1 - Ig lambda 6 immunoglobulin complex, constant regions: involved in, NAS PMID:20176268
- IgA1 - Ig lambda 7 immunoglobulin complex, constant regions: involved in, NAS PMID:20176268
- IgA2 - Ig kappa immunoglobulin complex, constant regions: involved in, NAS PMID:20176268
- IgA2 - Ig lambda 1 immunoglobulin complex, constant regions: involved in, NAS PMID:20176268
- IgA2 - Ig lambda 2 immunoglobulin complex, constant regions: involved in, NAS PMID:20176268
- IgA2 - Ig lambda 3 immunoglobulin complex, constant regions: involved in, NAS PMID:20176268
- IgA2 - Ig lambda 6 immunoglobulin complex, constant regions: involved in, NAS PMID:20176268
- IgA2 - Ig lambda 7 immunoglobulin complex, constant regions: involved in, NAS PMID:20176268
- IgD - Ig kappa immunoglobulin complex, constant regions: involved in, NAS PMID:20176268
- IgD - Ig lambda 1 immunoglobulin complex, constant regions: involved in, NAS PMID:20176268
- IgD - Ig lambda 2 immunoglobulin complex, constant regions: involved in, NAS PMID:20176268
- IgD - Ig lambda 3 immunoglobulin complex, constant regions: involved in, NAS PMID:20176268
- IgD - Ig lambda 6 immunoglobulin complex, constant regions: involved in, NAS PMID:20176268
- IgD - Ig lambda 7 immunoglobulin complex, constant regions: involved in, NAS PMID:20176268
- IgE - Ig kappa immunoglobulin complex, constant regions: involved in, NAS PMID:20176268
- IgE - Ig lambda 1 immunoglobulin complex, constant regions: involved in, NAS PMID:20176268
- IgE - Ig lambda 2 immunoglobulin complex, constant regions: involved in, NAS PMID:20176268
- IgE - Ig lambda 3 immunoglobulin complex, constant regions: involved in, NAS PMID:20176268
- IgE - Ig lambda 6 immunoglobulin complex, constant regions: involved in, NAS PMID:20176268
- IgE - Ig lambda 7 immunoglobulin complex, constant regions: involved in, NAS PMID:20176268
- IgG1 - Ig kappa immunoglobulin complex, constant regions: involved in, NAS PMID:20176268
- IgG1 - Ig lambda 1 immunoglobulin complex, constant regions: involved in, NAS PMID:20176268
- IgG1 - Ig lambda 2 immunoglobulin complex, constant regions: involved in, NAS PMID:20176268
- IgG1 - Ig lambda 3 immunoglobulin complex, constant regions: involved in, NAS PMID:20176268
- IgG1 - Ig lambda 6 immunoglobulin complex, constant regions: involved in, NAS PMID:20176268
- IgG1 - Ig lambda 7 immunoglobulin complex, constant regions: involved in, NAS PMID:20176268
- IgG2 - Ig kappa immunoglobulin complex, constant regions: involved in, NAS PMID:20176268
- IgG2 - Ig lambda 1 immunoglobulin complex, constant regions: involved in, NAS PMID:20176268
- IgG2 - Ig lambda 2 immunoglobulin complex, constant regions: involved in, NAS PMID:20176268
- IgG2 - Ig lambda 3 immunoglobulin complex, constant regions: involved in, NAS PMID:20176268
- IgG2 - Ig lambda 6 immunoglobulin complex, constant regions: involved in, NAS PMID:20176268
- IgG2 - Ig lambda 7 immunoglobulin complex, constant regions: involved in, NAS PMID:20176268
- IgG3 - Ig kappa immunoglobulin complex, constant regions: involved in, NAS PMID:20176268
- IgG3 - Ig lambda 1 immunoglobulin complex, constant regions: involved in, NAS PMID:20176268
- IgG3 - Ig lambda 2 immunoglobulin complex, constant regions: involved in, NAS PMID:20176268
- IgG3 - Ig lambda 3 immunoglobulin complex, constant regions: involved in, NAS PMID:20176268
- IgG3 - Ig lambda 6 immunoglobulin complex, constant regions: involved in, NAS PMID:20176268
- IgG3 - Ig lambda 7 immunoglobulin complex, constant regions: involved in, NAS PMID:20176268
- IgG4 - Ig kappa immunoglobulin complex, constant regions: involved in, NAS PMID:20176268
- IgG4 - Ig lambda 1 immunoglobulin complex, constant regions: involved in, NAS PMID:20176268
- IgG4 - Ig lambda 2 immunoglobulin complex, constant regions: involved in, NAS PMID:20176268
- IgG4 - Ig lambda 3 immunoglobulin complex, constant regions: involved in, NAS PMID:20176268
- IgG4 - Ig lambda 6 immunoglobulin complex, constant regions: involved in, NAS PMID:20176268
- IgG4 - Ig lambda 7 immunoglobulin complex, constant regions: involved in, NAS PMID:20176268
- IgM - Ig kappa immunoglobulin complex, constant regions: involved in, NAS PMID:20176268
- IgM - Ig lambda 1 immunoglobulin complex, constant regions: involved in, NAS PMID:20176268
- IgM - Ig lambda 2 immunoglobulin complex, constant regions: involved in, NAS PMID:20176268
- IgM - Ig lambda 3 immunoglobulin complex, constant regions: involved in, NAS PMID:20176268
- IgM - Ig lambda 6 immunoglobulin complex, constant regions: involved in, NAS PMID:20176268
- IgM - Ig lambda 7 immunoglobulin complex, constant regions: involved in, NAS PMID:20176268

Further genes annotated to more specific terms (1):
- BAX (BCL2 associated X, apoptosis regulator)

GO term: B cell receptor signaling pathway
The series of molecular signals initiated by the cross-linking of an antigen receptor on a B cell.
Identifier: GO:0050853
Synonyms: B cell receptor signalling pathway; B lymphocyte receptor signaling pathway; B lymphocyte receptor signalling pathway; B-cell receptor signaling pathway; B-cell receptor signalling pathway; B-lymphocyte receptor signaling pathway
Parent terms: is a antigen receptor-mediated signaling pathway
Child terms with annotated genes: B cell receptor apoptotic signaling pathway (2)
